HIVEP2 (HIVEP zinc finger 2)
Homo sapiens, ChEA3 tissue library, muscle

Content: genes co-expressed with the factor in samples of this tissue

Co-expressed genes (300):
CLIP1, RALGAPA2, VPS13D, USP24, NEB, AFF1, CMYA5, CH17-472G23.4, FHIP1A, KIF1B, ASH1L, DDI2, PDE4DIP, OTUD7B, FILIP1L, USF3, MDN1, SSH2, MYPN, CEP350, INO80D, KMT2C, AMOTL1, MTMR3, HECTD1,
SPPL2A, B3GALNT2, DMD, RORA, AKAP6, CLASP1, MBNL1, ROCK2, PDE4D, PER2, SVIL, HERC1, TTN, GIGYF2, PCM1, ESR1, RALGAPA1, ZC3H6, SOX6, BRD10, EGF, BICRAL, RPS6KA3, UBR2, PRKAA2,
ZCCHC2, USP13, ABCA5, UBR3, LIMCH1, CXCR6, PPM1L, KIAA1217, ZXDC, RC3H1, PYGO1, ZBTB20, SLC7A2, SLCO5A1, PCNX1, ZBTB16, AC013461.1, PCNT, ECPAS, MAP4, ZBTB44, SMARCA2, SPATA31G1, WDR7, ELK4,
KPNA4, ANO5, UBN2, GOLGA4, DIAPH2, SLC16A10, MYOM2, MED13, GANC, AKAP9, USP31, USP54, NRAP, FBXW7, RIF1, XIRP2, VWA8, TXLNB, PSME4, ZNF407, DYRK1A, EYA4, CNOT4, COL4A3, DAPK2,
SAR1B, UBE3A, KALRN, RNF169, ZC3H12C, CEP68, RNF144B, MED13L, DENND2C, INSR, PATJ, ATXN7, GPATCH2L, PPP1R3A, USP25, NR3C2, ELF2, TACC2, SOS2, CLASP2, CDKAL1, PDLIM3, TSPYL6, USP15, RP11-213G2.3,
SETBP1, ATP8A1, UNC13B, FOXN3, OTUD4, SLC8A3, ZFYVE26, N4BP2L2, TNRC6C, RYR1, PCDHGB8P, ADRB2, PDE7A, ARID1B, SMYD4, RMND5A, LRRC37A2, CARINH, ZYG11B, ATG2B, ZFYVE9, ZBTB43, SPTB, USP47, VPS13A,
RASGRP3, F8, PCDHGA8, GTF2IRD2B, CECR2, PPM1A, SYNE2, MAP2K6, STAG3, ACOX1, ZZEF1, KLHL24, INO80, SAMD4A, DOCK4, KLHL31, PLCL2, GCFC2, TUT4, MPV17L, NEU3, TNKS2, ADAM20, AC096949.1, KAT6A,
RYR3, HIPK3, ADCY2, HSPBAP1, ITGAD, LRRC30, TMEM14EP, SP4, LONRF3, ARK2N, TCP11L2, SIX4, PTPN4, SMG1, TATDN2P3, SPAG9, KDM7A, SFMBT1, LNPEP, HOOK3, IKZF2, MYO18B, HOMER2, ZNF782, CACNA1S,
PTPRB, ITIH6, NRDE2, RAB21, SHROOM4, DTNA, PPP2R3A, ATP1A2, PPARA, MFSD1P1, CIITA, FBXO40, KANSL1L, FAM193A, PPARGC1B, RBSN, NFIA, TDRD3, SMG1P3, MTMR10, RP11-274B21.1, BLTP1, TP63, OBSCN, CPEB4,
CLTCL1, MYBPC1, SMG1P1, SLC12A6, KIAA0232, ANKRD12, CACUL1, KIAA0408, PHF20, NCOR1, DENND4A, HMCN2, CACNA2D1, ZNF91, VPS13C, JAK2, PALMD, TTC21B, FGD4, PCMTD1, ATG14, ZXDA, ZFX, SMG1P5, ARHGAP10,
ABCC9, TTBK2, PKD2L2, ARIH1, SMG1P4, CEP85L, NEK10, GS1-115G20.2, ATOSA, NUDT3, THRB, DNAJC16, BEST3, ZNF680, RP11-766F14.2, ANO6, REV1, PIAS2, PCBD2, DNHD1, ZNF236, LONRF2, HERC2, ATXN1, NR1D2,
ZNF460, TBC1D8, ZNF808, PCDHGB9P, PARD3, FNIP1, ATP8A2P2, FANCC, FAM185A, PLA2G4C, LARP4B, MTUS1, NRIP1, STRN3, HDAC4, GPHN, FBXO34, TMCC1, KLHL8, TTC23, SORBS1, SLC51A, ZNF33A, LMOD2, MTR
